P-type ion transporter activity
Candida dubliniensis CD36, Gene Ontology annotations

Enables the transfer of a solute or solutes from one side of a membrane to the other according to the reaction: ATP + H2O = ADP + phosphate, to directly drive the transport of ions across a membrane. The reaction is characterized by the transient formation of a high-energy aspartyl-phosphoryl-enzyme intermediate.

Identifier: GO:0015662
Synonyms: ATPase activity, coupled to transmembrane movement of ions, phosphorylative mechanism; P-type ATPase activity
Parent terms: is a P-type transmembrane transporter activity
Aspect: molecular function
Evidence codes: IEA electronic annotation

Genes annotated directly (1):
- CD36_17110 (putative acid anhydride hydrolase): enables, IEA
